Organism: Homo sapiens
Source: Enrichr library Virus-Host PPI P-HIPSTer 2020
Set type: human proteins that interact, or are predicted to interact, with a virus or viral protein
Resource: http://phipster.org/

Genes (43):
STAT1 BRCA1 H2AC18 STAT3 MACROH2A2 H2AC12 SIRT1 YWHAE H2AC20 YWHAZ YWHAB H2AJ GRB2 H2AC7 VARS1 RAD23B YWHAH ABTB3 ESR1 H2AZ1 EP300 ATM H2AC25 H2AC6 H2AZ2
H2AX H2AC14 PAICS YWHAG PCNA SRC UBC H2AC11 SFN AHCY H2AC21 MACROH2A1 UBD MSN APP CDK2 YWHAQ H2AC4

Gene set: Human alphaherpesvirus 3 tegument host shutoff protein (gene: ORF17)
